Disease: Brugada syndrome 3
Species: Xenopus laevis
Database: Alliance of Genome Resources disease annotations
Description: A Brugada syndrome that has material basis in heterozygous mutation in the gene encoding the alpha-1C subunit of the L-type voltage-dependent calcium channel (CACNA1C) on chromosome 12p13.
Identifier: DOID:0110220
Synonyms: BRGDA3
Parent terms: is a Brugada syndrome
Evidence codes: IEA electronic annotation

Associated genes (2):
- cacna1c.L (calcium channel, voltage-dependent, L type, alpha 1C subunit L homeolog): implicated via orthology, IEA based on CACNA1C (Hsa)
- cacna1c.S (calcium channel, voltage-dependent, L type, alpha 1C subunit S homeolog): implicated via orthology, IEA based on CACNA1C (Hsa)
